Organism: Bos taurus
Source: Gene Ontology annotations
Aspect: biological process
Evidence codes: IEA electronic annotation

Genes annotated directly: involved in, IEA (4):
- BMP4 (bone morphogenetic protein 4)
- FOXJ1 (forkhead box J1)
- IHH (Indian hedgehog signaling molecule)
- ZC3H8 (zinc finger CCCH-type containing 8)

Further genes annotated to more specific terms (1):
TMEM131L

GO term: negative regulation of T cell differentiation in thymus
Any process that stops, prevents, or reduces the frequency, rate or extent of T cell differentiation in the thymus.
Identifier: GO:0033085
Synonyms: negative regulation of thymic T cell differentiation; negative regulation of thymocyte cell differentiation; negative regulation of thymocyte differentiation
Parent terms: is a regulation of T cell differentiation in thymus; is a negative regulation of T cell differentiation
Regulates: negatively regulates T cell differentiation in thymus
Child terms with annotated genes: negative regulation of immature T cell proliferation in thymus (3)
